Organism: Saccharomyces cerevisiae S288C
Source: Gene Ontology annotations
Aspect: cellular component
Evidence codes: IBA biological aspect of ancestor; IPI physical interaction

Genes annotated directly (4):
- SNO1 (putative pyridoxal 5'-phosphate synthase): part of, IPI PMID:14764090; IPI with SNZ1 PMID:14764090; IBA
- SNO2 (putative pyridoxal 5'-phosphate synthase): part of, IBA
- SNO3 (putative pyridoxal 5'-phosphate synthase): part of, IBA
- SNZ1 (pyridoxine biosynthesis protein SNZ1): part of, IPI PMID:14764090; IPI with SNO1 PMID:14764090

GO term: glutaminase complex
A protein complex which is capable of glutaminase activity.
Identifier: GO:1903600
Synonyms: Sno1p-Snz1p
Parent terms: is a catalytic complex
